# NCIH441

Organism: Homo sapiens
Source: Harmonizome dataset CCLE Cell Line Gene Mutation Profiles
Set type: cell line
Association: gene-cell line associations by mutation of gene in cell line
Measurement: gene mutation by hybrid capture sequencing

Genes (115):
HNF1A, AAK1, FLNC, MAPKAPK3, ADAM28, TYK2, PEX5L, TTN, CEP43, CREB3L2, NUP210, PLCG2, PKHD1, DDR2, MAPK7, ZNF423, EPHB6, TAF1L, ERCC5, COL14A1, AKAP9, PRKACA, DACH1, TRPS1, FN1,
MAML3, RPS6KB1, IL1A, NPM1, ALPK2, FZD1, FLI1, CHD1, KLK7, HIF1A, VEGFC, PALB2, TNRC6B, AFF1, EPHA5, MAP2K7, GLG1, RAPGEF2, EIF4B, ATF2, COQ8A, PAX3, EPHB2, EPHA6, TMEM123,
TP53, MAP2K6, CHN1, BRD2, NCAM1, NPR1, SCD5, NR1H2, ITGB6, STK31, CLPTM1, KRAS, NYNRIN, SGK1, ILK, LCP1, GRIN2A, NOS2, FBN2, CHIC2, LRP1B, CIT, CPNE5, ERBB4, CNTN6,
TP63, CHD9, AKAP4, LRRC7, ITGB4, DLC1, AKAP12, MAP3K1, BUB1, RGS22, MPL, CARD10, XPC, CDK11B, NIN, OBSCN, EXT1, CDK13, CLTCL1, HGF, CSMD3, MRE11, IKBKE, NCOA3, ABL2,
CHD8, AMZ2, SHH, FMN2, ITPR2, RIMS2, SLC14A1, TNN, PGR, GRIA3, RIPK3, SP110, PDGFRA, TRRAP, SEPTIN9
